# Kinome_1111

Organism: Homo sapiens
Source: DSigDB
Evidence: kinase inhibitor profiling, Roche panel

Targets (2):
- CDC7 (cell division cycle 7): Ki 7.94328 nM
- CLK4 (CDC like kinase 4): Ki 3.98107 nM
